GO term: L-serine import across plasma membrane
Species: Bos taurus
Database: Gene Ontology annotations
Description: The directed movement of L-serine into a cell.
Identifier: GO:1903812
Synonyms: L-serine import into cell
Parent terms: is a L-serine transport; is a serine import across plasma membrane; is a L-alpha-amino acid transmembrane transport
Aspect: biological process
Evidence codes: ISS sequence or structural similarity

Genes annotated directly (2):
- SLC38A2 (solute carrier family 38 member 2): involved in, ISS
- SLC38A5 (solute carrier family 38 member 5): involved in, ISS
